Organism: Sus scrofa
Source: Gene Ontology annotations
Aspect: biological process
Evidence codes: IEA electronic annotation

Genes annotated directly (1):
- TMEM98 (transmembrane protein 98): involved in, IEA

GO term: negative regulation of myelination
Any process that stops, prevents, or reduces the frequency, rate or extent of the formation of a myelin sheath around nerve axons.
Identifier: GO:0031642
Synonyms: down regulation of myelination; down-regulation of myelination; downregulation of myelination
Parent terms: is a regulation of myelination; is a negative regulation of nervous system process; is a negative regulation of cellular process
Regulates: negatively regulates myelination
